PPP1CB (Homo sapiens): relations recorded in MSigDB transcription factor motif sets

PPP1CB has its expression controlled by CEBPA; CEBPB; ESRRA; FOXA1; FOXA2; FOXC1; FOXD3; FOXF2; FOXI1; FOXJ1; FOXJ2; FOXL1; FOXO1; FOXO3; FOXO4; FOXQ1; HNF1A; KAT2B; LEF1; MAZ; NRF1; ONECUT1; RREB1.